Organism: Homo sapiens
Source: Harmonizome dataset KEA Substrates of Kinases
Set type: kinase
Association: substrate-kinase associations from low-throughput or high-throughput phosphoproteomics data
Measurement: association by data aggregation

Genes (4):
BRMS1, GTF2A1, TP53, CREB1

Set: TAF1
TAF1 RNA polymerase II, TATA box binding protein (TBP)-associated factor, 250kDa. Initiation of transcription by RNA polymerase II requires the activities of more than 70 polypeptides. The protein that coordinates these activities is the basal transcription factor TFIID, which binds to the core promoter to position the polymerase properly, serves as the scaffold for assembly of the remainder of the transcription complex, and acts as a channel for regulatory signals. TFIID is composed of the TATA-binding protein (TBP) and a group of evolutionarily conserved proteins known as TBP-associated factors or TAFs. TAFs may participate in basal transcription, serve as coactivators, function in promoter recognition or modify general transcription factors (GTFs) to facilitate complex assembly and transcription initiation. This gene encodes the largest subunit of TFIID. This subunit binds to core promoter sequences encompassing the transcription start site. It also binds to activators and other transcriptional regulators, and these interactions affect the rate of transcription initiation. This subunit contains two independent protein kinase domains at the N- and C-terminals, but also possesses acetyltransferase activity and can act as a ubiquitin-activating/conjugating enzyme. Mutations in this gene result in Dystonia 3, torsion, X-linked, a dystonia-parkinsonism disorder. Alternative splicing of this gene results in multiple transcript variants. This gene is part of a complex transcription unit (TAF1/DYT3), wherein some transcript variants share exons with TAF1 as well as additional downstream DYT3 exons. [provided by RefSeq, Oct 2013] (NCBI Entrez Gene Database, 6872)
Link: http://www.ncbi.nlm.nih.gov/gene/6872
